Organism: Saccharomyces cerevisiae S288C
Source: Saccharomyces Genome Database phenotype annotations

Genes whose perturbation gives this phenotype (1):
- SUR2 (sphingosine hydroxylase): null, classical genetics, shift in the predominant species of MIPC from CER44:0;4 to CER44:0;3 PMID:36897280

Phenotype: chemical compound accumulation: abnormal (mannosylinositol phosphorylceramide)
Parent terms: is a chemical compound accumulation: abnormal
